Organism: Homo sapiens
Source: miEAA, GO Annotations indirect mature

microRNAs (29):
- hsa-let-7b-5p
- hsa-miR-1-3p
- hsa-miR-106b-5p
- hsa-miR-129-2-3p
- hsa-miR-129-5p
- hsa-miR-17-5p
- hsa-miR-186-5p
- hsa-miR-193b-3p
- hsa-miR-20a-5p
- hsa-miR-20b-5p
- hsa-miR-3194-3p
- hsa-miR-339-5p
- hsa-miR-3667-3p
- hsa-miR-3672
- hsa-miR-3679-3p
- hsa-miR-431-5p
- hsa-miR-4524a-3p
- hsa-miR-4711-3p
- hsa-miR-500a-3p
- hsa-miR-500a-5p
- hsa-miR-519d-3p
- hsa-miR-5691
- hsa-miR-615-3p
- hsa-miR-6733-3p
- hsa-miR-6734-3p
- hsa-miR-6805-3p
- hsa-miR-6864-3p
- hsa-miR-8055
- hsa-miR-93-5p

microRNA set: negative regulation of centriole elongation (GO:1903723)
